# ECTODERMAL DYSPLASIA/SHORT STATURE SYNDROME

Organism: Homo sapiens
Source: Rat Genome Database disease ontology annotations
Evidence codes: IAGP association of genotype and phenotype

Genes annotated directly (1):
- GRHL2 (grainyhead like transcription factor 2): IAGP from ClinVar; IAGP from OMIM; IAGP from ClinVar PMID:24033266

Identifier: DOID:9008992
Synonyms: ECTDS
Parent terms: is a ectodermal dysplasia; is a syndrome; is a Growth Disorders; is a Dwarfism
